negative regulation of cellular response to testosterone stimulus
Bos taurus, Gene Ontology annotations

Any process that stops, prevents or reduces the frequency, rate or extent of cellular response to testosterone stimulus.

Identifier: GO:2000655
Parent terms: is a negative regulation of cellular process; is a negative regulation of response to stimulus; is a regulation of cellular response to testosterone stimulus
Regulates: negatively regulates cellular response to testosterone stimulus
Aspect: biological process
Evidence codes: IEA electronic annotation

Genes annotated directly (1):
- SIRT1 (sirtuin 1): involved in, IEA
